CytochromeO iModulon
Vibrio natriegens ATCC 14048, iModulonDB, dataset precise104

Function: Cytochrome O
Category: Energy metabolism
Method: independent component analysis of an RNA expression compendium
Expression variance explained: 1.47%

Member genes:
- cyoE (PN96_RS21705): heme o synthase [Post-translational modification, protein turnover, and chaperones]
- cyoD (PN96_RS21710): cytochrome o ubiquinol oxidase subunit IV [Energy production and conversion]
- cyoC (PN96_RS21715): cytochrome o ubiquinol oxidase subunit III [Energy production and conversion]
- cyoB (PN96_RS21720): cytochrome o ubiquinol oxidase subunit I [Energy production and conversion]
